# intracellularly calcium-gated chloride channel activity

Organism: Dictyostelium discoideum
Source: Gene Ontology annotations
Aspect: molecular function
Evidence codes: IBA biological aspect of ancestor

Enables the transmembrane transfer of chloride by a channel that opens in response to stimulus by a calcium ion or ions. Transport by a channel involves catalysis of facilitated diffusion of a solute (by an energy-independent process) involving passage through a transmembrane aqueous pore or channel, without evidence for a carrier-mediated mechanism.

Genes annotated directly (1):
- DDB_G0290313 (hypothetical protein): enables, IBA

Identifier: GO:0005229
Synonyms: intracellular calcium activated chloride channel activity
Parent terms: is a chloride channel activity; is a ligand-gated monoatomic anion channel activity; is a intracellularly calcium-gated channel activity
